# Human mastadenovirus D pol

Organism: Homo sapiens
Source: Enrichr library Virus-Host PPI P-HIPSTer 2020
Set type: human proteins that interact, or are predicted to interact, with a virus or viral protein
Resource: http://phipster.org/

Genes (31):
- APP (amyloid beta precursor protein)
- BAG3 (BAG cochaperone 3)
- CDK2 (cyclin dependent kinase 2)
- EGFR (epidermal growth factor receptor)
- ELAVL1 (ELAV like RNA binding protein 1)
- EP300 (EP300 lysine acetyltransferase)
- ESR1 (estrogen receptor 1)
- EZR (ezrin)
- FN1 (fibronectin 1)
- GRB2 (growth factor receptor bound protein 2)
- GSK3B (glycogen synthase kinase 3 beta)
- IL12B (interleukin 12B)
- PKM (pyruvate kinase M1/2)
- RB1 (RB transcriptional corepressor 1)
- RBL1 (RB transcriptional corepressor like 1)
- SRC (SRC proto-oncogene, non-receptor tyrosine kinase)
- STAT1 (signal transducer and activator of transcription 1)
- SUMO2 (small ubiquitin like modifier 2)
- TARS1 (threonyl-tRNA synthetase 1)
- TBP (TATA-box binding protein)
- TERF2 (telomeric repeat binding factor 2)
- UBC (ubiquitin C)
- UBD (ubiquitin like modifier D)
- VARS1 (valyl-tRNA synthetase 1)
- VCAM1 (vascular cell adhesion molecule 1)
- YWHAB (tyrosine 3-monooxygenase/tryptophan 5-monooxygenase activation protein beta)
- YWHAE (tyrosine 3-monooxygenase/tryptophan 5-monooxygenase activation protein epsilon)
- YWHAG (tyrosine 3-monooxygenase/tryptophan 5-monooxygenase activation protein gamma)
- YWHAH (tyrosine 3-monooxygenase/tryptophan 5-monooxygenase activation protein eta)
- YWHAQ (tyrosine 3-monooxygenase/tryptophan 5-monooxygenase activation protein theta)
- YWHAZ (tyrosine 3-monooxygenase/tryptophan 5-monooxygenase activation protein zeta)
